# protein/peptide accumulation: decreased (Calcofluor White)

Organism: Saccharomyces cerevisiae S288C
Source: Saccharomyces Genome Database phenotype annotations

Genes whose perturbation gives this phenotype (1):
- CLN3 (cyclin CLN3): null, classical genetics, induction of Srl3p is impaired in the null mutant after treatment with CFW, a cell wall stressor, in PMID:39819572

Parent terms: is a protein/peptide accumulation: decreased
